FSH
Homo sapiens, NetPath, Enrichment Map gene sets

Genes (6):
APPL1, CGA, FSHB, FSHR, GRK4, MAP2K2
